Organism: Homo sapiens
Source: miEAA, GO Annotations indirect mature

microRNAs (85):
- hsa-let-7e-5p
- hsa-miR-193b-3p
- hsa-miR-27b-3p
- hsa-miR-541-5p
- hsa-miR-369-5p
- hsa-miR-4452
- hsa-miR-15b-5p
- hsa-miR-16-5p
- hsa-miR-6715a-3p
- hsa-miR-6512-5p
- hsa-miR-548aq-3p
- hsa-miR-4752
- hsa-miR-7110-3p
- hsa-miR-7157-5p
- hsa-miR-208b-5p
- hsa-miR-4458
- hsa-miR-128-3p
- hsa-miR-208a-5p
- hsa-miR-7111-3p
- hsa-let-7f-5p
- hsa-miR-497-5p
- hsa-miR-183-3p
- hsa-miR-103a-3p
- hsa-miR-548aj-3p
- hsa-let-7a-5p
- hsa-miR-548ae-3p
- hsa-miR-6780a-3p
- hsa-miR-330-3p
- hsa-miR-5701
- hsa-let-7c-5p
- hsa-miR-6817-3p
- hsa-miR-195-5p
- hsa-miR-3691-5p
- hsa-miR-144-3p
- hsa-miR-1238-3p
- hsa-miR-4500
- hsa-miR-4723-3p
- hsa-miR-181a-5p
- hsa-miR-376c-5p
- hsa-let-7i-5p
- hsa-miR-376b-5p
- hsa-miR-6769b-3p
- hsa-miR-382-3p
- hsa-miR-6838-5p
- hsa-miR-4753-3p
- hsa-miR-1264
- hsa-miR-548am-3p
- hsa-miR-148b-3p
- hsa-miR-186-5p
- hsa-miR-6881-3p
- hsa-miR-196a-5p
- hsa-miR-670-3p
- hsa-miR-216a-3p
- hsa-miR-107
- hsa-let-7g-5p
- hsa-miR-3681-3p
- hsa-miR-424-5p
- hsa-miR-130b-5p
- hsa-miR-202-3p
- hsa-miR-3183
- hsa-miR-21-5p
- hsa-miR-582-5p
- hsa-miR-27a-3p
- hsa-miR-4326
- hsa-miR-6833-5p
- hsa-miR-101-3p
- hsa-miR-196b-5p
- hsa-miR-8056
- hsa-miR-98-5p
- hsa-miR-3121-5p
- hsa-miR-15a-5p
- hsa-miR-218-5p
- hsa-miR-6079
- hsa-miR-3690
- hsa-miR-4635
- hsa-miR-4310
- hsa-miR-548ah-3p
- hsa-miR-6873-3p
- hsa-let-7b-5p
- hsa-miR-548j-3p
- hsa-miR-548x-3p
- hsa-miR-513a-5p
- hsa-miR-136-3p
- hsa-miR-4638-3p
- hsa-let-7d-5p

microRNA set: muscular septum morphogenesis (GO:0003150)
